Therapeutic Target Database, clinical trial target

Drugs by highest clinical status
Phase 3: Diquafosol (agonist)
Phase 2: INS-37217 (agonist)
Discontinued in Phase 3: INS 316 (modulator)
Investigative: 2-thioUTP (agonist); SB-416 (inhibitor); MDT-006 (agonist); AR-C126313 (antagonist); 4-thio-UTP (agonist); PSB1114 (agonist); MRS2698 (agonist); PSB-716 (inhibitor); MRS2768 (agonist); AR-C118925XX (antagonist); UTPgammaS (agonist); Acid blue 25 (inhibitor); 5BrUTP (agonist); PSB-0963 (inhibitor); RB 2 (inhibitor)

Function: Receptor for ATP and UTP coupled to G-proteins thatactivate a phosphatidylinositol-calcium second messenger system. The affinity range is UTP = ATP > ATP-gamma-S >> 2-methylthio-ATP = ADP.
Class: GPCR rhodopsin
Synonyms: P2Y2; P2U1; P2U receptor; P2U purinoceptor 1; P2U nucleotide receptor; P2RY2; Adenosine P2Y2 receptor
Gene: P2RY2
Target: P2Y purinoceptor 2 (P2RY2)
